PMC3412851-pone.0042377.s001.xls-103T Vs 103N up-Unnamed 22
Homo sapiens, Enrichr library Rummagene signatures

Study: PMC3412851
Set type: gene sets mined from supplementary tables of open-access papers
Resource: https://rummagene.com/

Labelled up (634):
A2M AAGAB ABL2 ACAA2 ACSBG2 ADAM32 ADAMTS2 ADAMTS6 ADAMTSL1 ADIPOR2 ADK ADRM1 AGAP1 AGAP2 AGO4 AGPS AK1 AKT3 ALG13 AMY1A AMY1B AMY1C AMY2A AMY2B ANK1
ANKDD1A ANKRD34A ANKRD35 ANKRD55 ANTXR2 ANXA2 ANXA2P2 AP3S1 APLNR APOA1 APPBP2 ARF1 ARHGAP18 ARMC2 ARNT2 AS3MT ASAP1 ASH1L ATAD1 ATF7IP ATG10 ATG12 ATP10D ATP6V0A2 ATP7B
ATRN ATXN1 ATXN7L1 AVL9 AXDND1 BCAS3 BGN BMP8A BMP8B BNC2 BRCA1 BTBD19 BTBD2 BTBD9 C1GALT1 C1RL CA5B CACUL1 CADPS CAMTA1 CANX CARNMT1 CASP12 CASP8 CBX5
CCAR1 CCDC50 CCDC60 CCN4 CCNB2 CCNT2 CCR6 CD160 CDC27 CDC42EP3 CDC50B CDC73 CDH12 CDRT4 CEMIP CEP295 CEP43 CERT1 CFAP61 CFLAR CHD6 CHD8 CHIC1 CHMP3 CIRBP
CLEC4A CMTM6 CNST COL18A1 COMMD6 COXFA4L2 CPEB3 CPSF4 CRADD CRB2 CRELD1 CSF2RA CTBP1 CTNNA2 CTSO CXADR CYP21A1P CYP21A2 DAAM2 DCAF4 DCAF4L1 DCAF4L2 DDX3X DDX5 DENND1B
DENND3 DESI2 DEXI DGCR2 DHFR DHFR2 DIAPH1 DIPK1B DLGAP1 DMD DNM3 DOLK DPM2 DPYD DTD1 DTWD2 DTX2 DUSP4 DUSP7 DYRK2 ECHDC1 ECSIT EDA EEF1G EEIG1
EHMT1 EIF4A1 ELAPOR2 ELMO1 ENG ENOPH1 EPB41 EPB41L4A EPS15 ERGIC3 ESRP2 EXOC4 EXOC6B EYA2 FAM110A FAM151B FAM156A FAM156B FAM20B FAM222B FAT3 FBLN2 FBXW4 FEM1C FGF14
FGFR1OP2 FKBP5 FLRT2 FRAS1 FRK FRMPD4 FTO GABPB1 GABPB2 GALNT10 GALNT15 GCM2 GDF11 GGA3 GGNBP2 GIGYF2 GLG1 GNAI3 GNPTG GON4L GPBP1L1 GPHRA GPHRB GRAMD1C GRAP
GRAPL GRIN2B GTF3C3 GUCY1A1 GYS1 H2AJ HAND2 HAUS7 HDAC4 HELZ HIF1A HIKESHI HINT1 HJV HMGB1 HNRNPA1 HNRNPA1L2 HNRNPA1L3 HNRNPDL HNRNPU HORMAD2 HOXA1 HOXA11 HOXB2 HOXD10
HOXD8 HOXD9 HP1BP3 HSF2BP HSPA4L HYCC2 IBA57 IFI44 IFI44L IFT172 IFT46 IL15RA IL17D IL17RA IL17RC INO80D INPP5B IRAK3 IRF2BP2 ITCH ITGA10 ITPRIPL2 ITSN2 JAM3 JMJD4
JPH3 KALRN KCNG3 KCNMB3 KCNQ3 KCNV2 KDM1A KDM5C KIAA0825 KIAA1217 KIAA1671 KIAA1958 KIF11 KIF13A KIZ KLF17 KLF6 KLHL23 KLHL6 KMT2C KMT2E L3MBTL4 LAGE3 LAMA3 LAMA5
LATS2 LCORL LDB2 LDLRAD3 LHPP LIMS1 LIX1L LONP2 LPP LRCH2 LRCH3 LRRC37A LRRC37A2 LRRC37A3 LRRC37B LSG1 LST1 LYST MAGI1 MAP4K3 MAP7 MAPKAPK5 MAPRE2 MAPT MAT2A
MBNL2 MCF2L MCMDC2 MDM2 MED30 MERTK MESD MET MFAP3 MIA3 MICAL2 MIGA1 MINK1 MLLT10 MMP24 MR1 MRPS7 MSH6 MSRB3 MTFP1 MTSS1 MTX1 MVD MYADM MZT2A
MZT2B N4BP2L2 NAALADL2 NCR3 NEGR1 NENF NFATC3 NFIB NHLRC2 NIM1K NLK NME7 NR2F2 NR3C1 NR6A1 NRDC NTM NTN4 NUDT17 NUP153 NUP210L NUTM2A NUTM2B NUTM2D NUTM2E
NUTM2F NUTM2G ODC1 OIT3 ORMDL2 OSBPL9 PAFAH1B2 PAM PAN3 PAPSS1 PARD3 PARG PAXIP1 PCBP1 PCDH11X PCDH11Y PCSK5 PCYT1B PDE1C PDE4DIP PDE8B PDIA3 PDIA5 PDZD2 PDZK1
PDZK1P1 PEAK1 PEX11B PHC3 PHF14 PHRF1 PIAS3 PIGK PIK3CD PIKFYVE PIN4 PIP5KL1 PITPNB PITPNM2 PJA2 PLPP1 PLXNA2 PLXNC1 PODXL POLR1E POLR3C POLR3GL PPOX PPP2R2A PRDM11
PRKCH PRLR PRRC2B PRRC2C PRSS38 PSIP1 PSMB7 PSMB8 PSMD14 PSPC1 PTCD1 PTPN14 PTPRG PTPRM PTPRN PTPRN2 QKI RAB10 RAB11A RAB11B RAB7A RABGAP1 RABL2A RABL2B RAC1
RAD51B RALGPS2 RAMP2 RBBP9 RBM34 RBM39 RCC1 RCHY1 RCOR1 RDX RERE REV3L RGS20 RHCE RHD RMND5A RNASEH1 RNASEL RNF103 RNF103-CHMP3 RNF115 RNF13 RNFT2 RO60 ROR1
RPGRIP1L RREB1 RSU1 RUNX1 RUNX1T1 RUVBL2 S1PR1 SAMD4A SARNP SAXO1 SCCPDH SCML2 SCOC SCUBE3 SDCCAG8 SEC14L1 SEC14L2 SEMA4D SERF1A SERF1B SERINC5 SET SETD7 SETSIP SFMBT2
SFRP1 SHMT2 SHROOM4 SIDT1 SIGLEC10 SIGLEC11 SIGLEC16 SIK3 SLC15A3 SLC22A13 SLC22A5 SLC25A34 SLC26A4 SLC29A3 SLC2A14 SLC2A3 SLC38A2 SLC44A3 SLC7A4 SMARCA5 SMARCE1 SMCO4 SMN1 SMN2 SNAI3
SNAP47 SND1 SNX8 SOD2 SOX8 SPECC1L SPEN SPIDR SPIN1 SPPL2C SPPL3 SPTBN1 SRGAP1 SRP9 SRPK2 ST6GALNAC4 ST6GALNAC6 STAG2 STAU1 STK3 STX3 SUMO1 SVIL SYTL4 TAF9B
TAP1 TBC1D22A TCF12 TFCP2 TFIP11 TGFBR2 THADA THUMPD2 TICAM2 TIMM10 TLDC2 TLK2 TM6SF1 TMC1 TMED7 TMED7-TICAM2 TMEM131 TMEM132A TMEM233 TMEM245 TMEM44 TMEM64 TMEM82 TMX2 TNPO1
TNPO3 TNRC6B TNXA TNXB TOMM6 TOP1 TOR1AIP1 TOR1AIP2 TPRG1 TPST2 TRAF3IP2 TRAPPC6B TRIM2 TRNAU1AP TSBP1 TSHZ2 TSHZ3 TTC28 TTC39C TUT1 TVP23B TVP23C TVP23C-CDRT4 TXNIP TXNRD2
UACA UBAP1 UBE2B UBE2H UBE2L3 UBE2L5 UCHL5 UFSP2 UNC5C UNKL USP21 USP32 USP6 USPL1 VASH1 VPS35L VWA8 WDFY2 WDR47 WHR1 WNT3A WNT9A WWC2 WWOX YY1AP1
ZBTB16 ZBTB37 ZDHHC20 ZEB2 ZFAND1 ZFHX3 ZFPM2 ZFTA ZMAT1 ZMYM2 ZMYM3 ZNF106 ZNF117 ZNF267 ZNF280D ZNF383 ZNF490 ZNF496 ZNF532 ZNF595 ZNF668 ZNF708 ZNF716 ZNF718 ZNF726
ZNF728 ZNF732 ZNF8 ZNF836 ZNF841 ZNF90 ZNFX1 ZSCAN30 ZSWIM6
